Disease: Idiopathic juvenile osteoporosis
Species: Homo sapiens
Database: Orphanet rare diseases and associated genes
Description: Idiopathic juvenile osteoporosis (IJO) is a primary condition of bone demineralization that presents with pain in the back and extremities, walking difficulties, multiple fractures, and radiological evidence of osteoporosis.
Identifier: ORPHA:85193
Parent terms: is a Primary bone dysplasia with decreased bone density; is a Rare rheumatologic disease; is a Rare pediatric rheumatologic disease

Associated genes (3):
- DKK1 (dickkopf Wnt signaling pathway inhibitor 1): major susceptibility factor, PMID:22789636
- WNT1 (Wnt family member 1): major susceptibility factor, PMID:23499309
- WNT3A (Wnt family member 3A): major susceptibility factor, PMID:22789636
